# regulation of phospholipid biosynthetic process

Organism: Rattus norvegicus
Source: Gene Ontology annotations
Aspect: biological process
Evidence codes: ISO sequence orthology

Any process that modulates the frequency, rate or extent of the chemical reactions and pathways resulting in the formation of phospholipids.

Genes annotated directly (2):
- Idh1 (isocitrate dehydrogenase (NADP(+)) 1): acts upstream of or within, ISO
- Scp2 (sterol carrier protein 2): involved in, ISO

Further genes annotated to more specific terms (24):
Abca2 Acsl3 Adgrf5 Bscl2 Capn2 Chp1 Dgkh Erbb4 Fabp3 Htr2a Htr2b Htr2c Lpcat1 Lpin1 Mir30c1 Mir30c2 Nr1h4 Pc Pdgfa Pdgfb Pitpnm1 Pitpnm2 Plch2 Rab38

Identifier: GO:0071071
Synonyms: regulation of phospholipid anabolism; regulation of phospholipid biosynthesis; regulation of phospholipid formation; regulation of phospholipid synthesis
Parent terms: is a regulation of lipid biosynthetic process; is a regulation of phospholipid metabolic process
Regulates: regulates phospholipid biosynthetic process
Child terms with annotated genes: regulation of phosphatidylinositol biosynthetic process (5); negative regulation of phospholipid biosynthetic process (7); positive regulation of phospholipid biosynthetic process (15); regulation of 1-phosphatidyl-1D-myo-inositol 4,5-bisphosphate biosynthetic process (4); regulation of phosphatidic acid biosynthetic process (3); regulation of phosphatidylcholine biosynthetic process (5)
